# DIADENOSINE TETRAPHOSPHATE

Organism: Homo sapiens
Source: Probes & Drugs

Targets (9):
- P2RX1 (purinergic receptor P2X 1): biochemical pActivity 6.74
- P2RX2 (purinergic receptor P2X 2): biochemical pActivity 4.82
- P2RX3 (purinergic receptor P2X 3): biochemical pActivity 6.3
- P2RX4 (purinergic receptor P2X 4): biochemical pActivity 6.0
- P2RY12 (purinergic receptor P2Y12): antagonist; biochemical pActivity 6.0
- P2RY13 (purinergic receptor P2Y13): antagonist; biochemical pActivity 6.7
- P2RY2 (purinergic receptor P2Y2): agonist; biochemical pActivity 6.1; cellular pActivity 6.46
- P2RY4 (pyrimidinergic receptor P2Y4): partial agonist; biochemical pActivity 5.52
- SRC (SRC proto-oncogene, non-receptor tyrosine kinase): biochemical pActivity 4.34
